ClinVar Gene-Phenotype Associations
Organism: Homo sapiens
Source: Harmonizome
SNP-phenotype associations curated by ClinVar users from various sources

## ZNF711-Related X-linked Mental Retardation
Genes: ZNF711

## Three M syndrome 2
Genes: OBSL1

## Hyperimmunoglobulin D with periodic fever
Genes: MVK

## Niemann-Pick disease, type A
OMIM mapping confirmed by DO. [SN]. (Human Disease Ontology, DOID_14504)
Genes: SMPD1

## Fanconi anemia, complementation group G
Genes: FANCG

## Nephrotic syndrome, idiopathic, steroid-resistant
Genes: NPHS2

## Osteogenesis imperfecta type 11
Genes: FKBP10

## Jakob-Creutzfeldt disease
OMIM mapping confirmed by DO. [SN]. (Human Disease Ontology, DOID_11949)
Genes: PRNP

## Beta-thalassemia, dominant inclusion body type
Genes: HBB

## Bardet-Biedl syndrome 19
Genes: IFT27

## Spastic paraplegia 11, autosomal recessive
Genes: SPG11

## short QT syndrome
An autosomal dominant disease that is characterized by heart arrhythmia defined as a short QT interval on an EKG (less than 300 ms) that does not significantly change with heart rate, tall and peaked T waves, and a structurally normal heart. (Human Disease Ontology, DOID_0050793)
Genes: KCNH2

## Robinow syndrome
A syndrome characterized by mild to moderate short stature due to growth delays after birth, distinctive craniofacial abnormalities, skeletal malformations and genital abnormalities. (Human Disease Ontology, DOID_0060254)
Genes: WNT5A

## Morbid obesity and spermatogenic failure
Genes: CEP19

## Short stature, onychodysplasia, facial dysmorphism, and hypotrichosis
Genes: POC1A

## Deafness, autosomal dominant 2b
Genes: GJB3

## Fibrous dysplasia of jaw
Genes: SH3BP2

## Progressive familial intrahepatic cholestasis 3
Genes: ABCB4

## Mental retardation, autosomal dominant 30
Genes: ZMYND11

## Charcot-Marie-Tooth disease dominant intermediate 3
Genes: MPZ

## Mental retardation, autosomal recessive 7
Genes: TUSC3

## Ceroid lipofuscinosis neuronal 1
Genes: PPT1

## Aminoadipic aciduria
Genes: DHTKD1

## Congenital Cataracts, Facial Dysmorphism, and Neuropathy
Genes: CTDP1

## Congenital dyserythropoietic anemia, type I
Congenital dyserythropoietic anemiatype I (CDA I) is a hematologic disorder of erythropoiesis characterized by moderate to severe macrocytic anemia occasionally associated with limb or nail deformities and scoliosis. (Orphanet Rare Disease Ontology, Orphanet_98869)
Genes: CDAN1

## Cataract, juvenile, with microcornea and glucosuria
Genes: SLC16A12

## Deafness, autosomal recessive 101
Genes: GRXCR2

## Geleophysic dysplasia
Geleophysic dysplasia is a rare skeletal dysplasia characterized by short stature, prominent abnormalities in hands and feet, and a characteristic facial appearance (described as happy''). (Orphanet Rare Disease Ontology, Orphanet_2623)
Genes: ADAMTSL2

## Amyotrophic lateral sclerosis 16, juvenile
Genes: SIGMAR1

## 46,XY sex reversal, type 3
Genes: NR5A1

